# cellular pigmentation

Organism: Bos taurus
Source: Gene Ontology annotations
Aspect: biological process
Evidence codes: IBA biological aspect of ancestor; IEA electronic annotation

The deposition or aggregation of coloring matter in a cell.

Genes annotated directly (1):
- POMC (proopiomelanocortin): involved in, IBA; IEA

Further genes annotated to more specific terms (22):
APOE, RAB1A, RAB11B, PIKFYVE, VPS33A, ANKRD27, BLOC1S6, KIF13A, PMEL, CD63, RAB32, HPS1, HPS4, RAB38, AP3B1, TYRP1, MREG, AP1G1, BLOC1S3, RAB11A, GPR143, VPS33B

Identifier: GO:0033059
Parent terms: is a cellular process; is a pigmentation
Child terms with annotated genes: cellular pigment accumulation (7); pigment granule organization (10); pigment granule localization (8)
